increased cranium width
Mus musculus, Mouse Genome Informatics, Mammalian Phenotype annotations of single-gene genotypes

having an increased side-to-side, or lateral distance of the cranium

Identifier: MP:0000441
Parent terms: is a abnormal cranium size

Genes whose perturbation gives this phenotype (20):
- Amer1 (APC membrane recruitment 1): Amer1<tm1.2Nbar>/Y PMID:21571217
- Ankrd11 (ankyrin repeat domain 11): Ankrd11<Yod>/Ankrd11<+> PMID:17986521
- Arsb (arylsulfatase B): Arsb<tm1Cptr>/Arsb<tm1Cptr> PMID:8710849
- B3glct (beta-3-glucosyltransferase): B3glct<tm1.2Nari>/B3glct<tm1.2Nari> PMID:31600785
- Bmp5 (bone morphogenetic protein 5): Bmp5<se>/Bmp5<se> PMID:7710253
- Crkl (Crk like proto-oncogene, adaptor protein): Crkl<tm1Imo>/Crkl<tm1Imo> PMID:11242111
- Dbf (doublefoot): Dbf/Dbf<+> PMID:9062079
- Fgfr2 (fibroblast growth factor receptor 2): Fgfr2<tm3.1Cxd>/Fgfr2<+> PMID:18242159
- Fgfr3 (fibroblast growth factor receptor 3): Fgfr3<tm3.1Cxd>/Fgfr3<tm3.1Cxd> PMID:10587515; Fgfr3<tm3.1Cxd>/Fgfr3<+> PMID:10587515; Fgfr3<tm5.1Cxd>/Fgfr3<+> PMID:11181569; 2 more
- Idua (iduronidase, alpha-L): Idua<tm1Clk>/Idua<tm1Clk> PMID:9660052
- Kptn (kaptin): Kptn<tm1a(EUCOMM)Wtsi>/Kptn<tm1a(EUCOMM)Wtsi> PMID:37437211
- Kras (Kras proto-oncogene, GTPase): Kras<tm4.1Bbd>/Kras<tm4.1Bbd> PMID:25359213
- Lama2 (laminin, alpha 2): Lama2<dy-2J>/Lama2<dy-2J> PMID:17459142; Lama2<dy>/Lama2<dy> PMID:17459142
- Lztr1 (leucine-zipper-like transcriptional regulator, 1): Lztr1<tm1a(EUCOMM)Wtsi>/Lztr1<+> PMID:30442762
- Plcb1 (phospholipase C, beta 1): Plcb1<Tg(LGB)56Mbal>/Plcb1<Tg(LGB)56Mbal> PMID:15474310
- Raf1 (Raf1 proto-oncogene, serine/threonine kinase): Raf1<tm1.1Bgn>/Raf1<+> PMID:21339642
- Ror2 (receptor tyrosine kinase-like orphan receptor 2): Ror2<tm1Ymi>/Ror2<tm1Ymi> PMID:14745966
- Rpl38 (ribosomal protein L38): Rpl38<Ts>/Rpl38<+>; Rpl38<Ts>/Rpl38<+> PMID:14779008
- Smoc2 (SPARC related modular calcium binding 2): Smoc2<tm1.1(KOMP)Vlcg>/Smoc2<tm1.1(KOMP)Vlcg> PMID:28552356
- Zic3 (zinc finger protein of the cerebellum 3): Zic3<Bn>/Zic3<Bn> PMID:1018005
